Organism: Xenopus tropicalis
Source: Alliance of Genome Resources disease annotations
Evidence codes: IEA electronic annotation

Associated genes (1):
- grm1 (glutamate receptor, metabotropic 1): implicated via orthology, IEA based on GRM1 (Hsa)

Disease: spinocerebellar ataxia 44
An autosomal dominant cerebellar ataxia that has material basis in heterozygous mutation in the GRM1 gene on chromosome 6q24.
Identifier: DOID:0080286
Synonyms: SCA44
Parent terms: is a autosomal dominant cerebellar ataxia
